# tetrapyrrole metabolic process

Organism: Canis lupus familiaris
Source: Gene Ontology annotations
Aspect: biological process
Evidence codes: IEA electronic annotation

The chemical reactions and pathways involving tetrapyrroles, natural pigments containing four pyrrole rings joined by one-carbon units linking position 2 of one pyrrole ring to position 5 of the next.

Genes annotated directly (1):
- ABCB6 (ATP binding cassette subfamily B member 6): involved in, IEA

Further genes annotated to more specific terms (28):
A0A8I3PHD0, ABCB10, ABCC2, ALAD, ALAS1, ALAS2, BLVRA, BLVRB, COX10, COX15, CPOX, CUBN, FECH, FLVCR1, HMBS, HMOX1, HMOX2, MMAA, MMAB, MMACHC, MMADHC, MTR, MTRR, PGRMC1, PPOX,
RSAD1, UROD, UROS

Identifier: GO:0033013
Synonyms: tetrapyrrole metabolism
Parent terms: is a metabolic process
Child terms with annotated genes: porphyrin-containing compound metabolic process (22); cobalamin metabolic process (7); tetrapyrrole biosynthetic process (17); tetrapyrrole catabolic process (5)
